Compound: PD217460
Species: Homo sapiens
Database: Probes & Drugs

Targets (4):
- ALDH1A1 (aldehyde dehydrogenase 1 family member A1): biochemical pActivity 4.65
- LMNA (lamin A/C): biochemical pActivity 4.55
- MCOLN3 (mucolipin TRP cation channel 3): cellular pActivity 5.61
- RORC (RAR related orphan receptor C): biochemical pActivity 4.45
